# Prazosin

Organism: Homo sapiens
Source: Harmonizome dataset HMDB Metabolites of Enzymes
Set type: metabolite
Association: protein-metabolite associations by manual literature curation
Measurement: association by literature curation

A member of the class of piperazines that is piperazine substituted by a furan-2-ylcarbonyl group and a 4-amino-6,7-dimethoxyquinazolin-2-yl group at positions 1 and 4 respectively. (Chemical Entities of Biological Interest Ontology, CHEBI_8364)

Genes (12):
- ADRA1A (adrenoceptor alpha 1A)
- SLC22A2 (solute carrier family 22 member 2)
- KCNH2 (potassium voltage-gated channel subfamily H member 2)
- KCNH7 (potassium voltage-gated channel subfamily H member 7)
- CYP1A1 (cytochrome P450 family 1 subfamily A member 1)
- SLC22A3 (solute carrier family 22 member 3)
- ABCG2 (ATP binding cassette subfamily G member 2 (JR blood group))
- ADRA1B (adrenoceptor alpha 1B)
- ABCB1 (ATP binding cassette subfamily B member 1)
- KCNH6 (potassium voltage-gated channel subfamily H member 6)
- SLC22A1 (solute carrier family 22 member 1)
- ADRA1D (adrenoceptor alpha 1D)

Link: http://www.hmdb.ca/metabolites/HMDB14600
